# Phosphoric ester ligases (PELIG)

Organism: Drosophila melanogaster
Source: FlyBase gene groups

Rna ligases (RNALIG) (1):
RtcB

Dna ligases (DNALIG) (3):
- DNAlig4 (DNA ligase 4)
- DNAlig3 (DNA ligase 3)
- DNAlig1 (DNA ligase 1)

Rna-3'-phosphate cyclases (RNACYC) (1):
Rtca

Identifier: FBgg0000814
Parent terms: subgroup of Ligases (LIG)
Child terms with annotated genes: Rna ligases (RNALIG) (1); Dna ligases (DNALIG) (3); Rna-3'-phosphate cyclases (RNACYC) (1)
